Compound: PD233948
Species: Homo sapiens
Database: Probes & Drugs

Targets (7):
- KDM4E (lysine demethylase 4E): biochemical pActivity 4.6
- GAA (alpha glucosidase): biochemical pActivity 4.4
- HPGD (15-hydroxyprostaglandin dehydrogenase): biochemical pActivity 4.4
- IMPA1 (inositol monophosphatase 1): biochemical pActivity 4.95
- ALDH1A1 (aldehyde dehydrogenase 1 family member A1): biochemical pActivity 4.4
- TGR: biochemical pActivity 4.45
- AMPC: biochemical pActivity 4.0
